# RNA polymerase core enzyme binding

Organism: Xenopus laevis
Source: Gene Ontology annotations
Aspect: molecular function
Evidence codes: IEA electronic annotation

Binding to an RNA polymerase core enzyme, containing a specific subunit composition defined as the core enzyme.

Genes annotated directly (1):
- rpap2.L (RNA polymerase II associated protein 2 L homeolog): enables, IEA

Further genes annotated to more specific terms (14):
gtf2b.L, rprd2.S, smyd2.L, paf1.L, pcf11.S, smyd2.S, znf326.S, rprd1b.L, rprd2.L, pcif1.S, spty2d1.S, rtraf.L, rprd1b.S, pcif1.L

Identifier: GO:0043175
Parent terms: is a RNA polymerase binding
Child terms with annotated genes: RNA polymerase II complex binding (13); RNA polymerase I core binding (1)
